behavioral response to acetic acid induced pain
Macaca mulatta, Gene Ontology annotations

Any process that results in a change in the behaviour of an organism as a result of an acetic acid pain stimulus.

Identifier: GO:0061367
Parent terms: is a behavioral response to chemical pain
Aspect: biological process
Evidence codes: IEA electronic annotation

Genes annotated directly (1):
- SCN11A (sodium voltage-gated channel alpha subunit 11): involved in, IEA
